Organism: Caenorhabditis elegans
Source: Gene Ontology annotations
Aspect: molecular function
Evidence codes: IBA biological aspect of ancestor; IEA electronic annotation

Genes annotated directly (3):
- ceh-93 (Homeobox domain-containing protein): enables, IEA
- hyl-1 (Ceramide synthase hyl-1;TLC domain-containing protein): enables, IEA; IBA
- lagr-1 (putative ceramide synthase lagr-1): enables, IEA; IBA

Shown not to apply (1):
- hyl-2 (Ceramide synthase hyl-2): enables, IBA

GO term: sphingosine N-acyltransferase activity
Catalysis of the reaction: acyl-CoA + sphingosine = CoA + N-acylsphingosine.
Identifier: GO:0050291
Synonyms: ceramide synthase activity; dihydroceramide synthase activity
Parent terms: is a acyltransferase activity, transferring groups other than amino-acyl groups
